Organism: Danio rerio
Source: ZFIN single-gene phenotypes, by affected structure or process
Aspect: biological process

Genes whose perturbation gives this phenotype (1):
- fgf8a (fibroblast growth factor 8a): (occurrence) fgf8a<ti282a/+> ZDB-PUB-070504-11

Phenotype: regulation of bone remodeling
Any process that modulates the frequency, rate or extent of bone remodeling, the processes of bone formation and resorption that combine to maintain skeletal integrity.
Identifier: GO:0046850
Synonyms: regulation of bone remodelling
Parent terms: is a regulation of tissue remodeling
Regulates: regulates bone remodeling
